# Wallerian degeneration

Organism: Homo sapiens
Source: Enrichr library Rare Diseases GeneRIF ARCHS4 Predictions
Set type: genes associated with a disease
Resource: https://www.ncbi.nlm.nih.gov/gene/about-generif

Genes (200):
DNM1, SLC12A5, CNP, WBP2, ATXN7L3, FAM163B, SEPTIN4, SPTBN4, SLC25A23, ADGRB2, SNAP25, AGAP3, CPLX1, RUNDC3A, AGAP2, TUBB4A, SBF1, PIP5K1C, BRSK1, SLC8A2, DNAJC6, B3GAT1, FAM131B, KCTD2, NDFIP1,
SEPTIN5, MYRF, KCNJ10, SLC1A2, SYN2, DNAJB2, NCDN, APLP1, CADM4, SLC17A7, IDS, QDPR, TOM1L2, NDRG4, ZER1, SNPH, GABRD, ATP1A3, LMTK1, STXBP1, KCNC1, CAMTA2, TMEM63B, GDI1, SLC6A1,
TTYH2, GRINA, PPP3R1, DMTN, PDZD4, TOLLIP, KIF5A, EPB41L1, TMEM235, CEND1, CDK18, TP53INP2, TPPP, MAPK8IP3, SNAP91, GNB1, CADM3, VAMP2, PI4KA, TMEM59L, TSC22D4, NDRG2, NPTXR, KCNJ9, MOG,
SCAMP5, FAIM2, DLG4, KCNQ2, MAP7D1, CA11, ARHGEF11, MTURN, USF2, DYNLL2, HCN2, ATP2B2, MAPRE3, SNCB, MINK1, KIAA0930, MAPK8IP1, NRXN2, THRA, KIAA0513, KIF3C, CLPTM1, PPP2R5B, FBXL16, IQSEC1,
YWHAH, TMEM151B, TLE5, ADORA1, LMTK3, VSNL1, GABBR1, LGI3, TAOK2, SCN1B, BCL2L2, PSD, CLIP3, PLPPR2, ITPK1, NAPB, RAB3A, ATP6V0C, KCNC3, KLC2, DIRAS1, CARNS1, IGSF8, FAM168A, PPP2R2C,
RPH3A, ACAP3, SYP, NCS1, ARL8A, MAP3K10, CLIP2, RAP1GAP, GPRC5B, NRGN, BSN, CALM3, PLEKHM2, SYT1, NGEF, PLP1, ABR, RUSC2, DGKZ, ASPNAT, LYNX1, YWHAG, GRIN1, RAB11B, RP5-1187M17.10,
ASPHD1, PRKAR1B, KIF1A, SYNGR1, APBB1, STMN3, ARHGEF10L, NACC2, PPP1R9B, RNF187, ADAM11, CAMKK2, SYN1, ARF3, GAS7, PHYHIP, MAP1A, SLC22A17, SULT4A1, CLSTN3, MBP, ABCA2, PNMA8B, RIMS3, HAPLN2,
DBNDD2, SRCIN1, RALGDS, DCTN1, CPLX2, TMEM151A, HPCAL4, PACSIN1, SPTAN1, ARHGEF25, ATP6V0A1, SIRPA, GNAO1, PPFIA3, MAPK8IP2, DAGLA, OLFM1, PAQR6, DNAJC5, STX1B, MTSS2, PTGDS, CAMK2A, RAB6B, AK5
